Organism: Homo sapiens
Source: Probes & Drugs

Targets (8):
- PRKCA (protein kinase C alpha): biochemical pActivity 4.8
- PRKCB (protein kinase C beta): biochemical pActivity 4.8
- PRKCD (protein kinase C delta): biochemical pActivity 4.8
- PRKCE (protein kinase C epsilon): biochemical pActivity 4.8
- PRKCG (protein kinase C gamma): biochemical pActivity 4.8
- PRKCH (protein kinase C eta): biochemical pActivity 4.8
- PRKCQ (protein kinase C theta): biochemical pActivity 4.8
- PRKCZ (protein kinase C zeta): biochemical pActivity 4.8

Compound: Palmitoylcarnitine
